SHC3 (Homo sapiens): relations recorded in curated interaction databases

SHC3 interacts with ALK (BioGRID/HPRD) [PMID 12185581]; ANKRD10 (IntAct/BioGRID) [PMID 32296183]; APP (IntAct/HPRD) [PMID 11877420, 32814053]; AR (IntAct/BioGRID) [PMID 24728074]; ARHGAP32 (BioGRID/HPRD) [PMID 12446789]; ASPG (IntAct/BioGRID) [PMID 32296183]; AXL (HPRD) [PMID 8610109]; BMF (IntAct/BioGRID) [PMID 32296183]; CCNC (IntAct/BioGRID) [PMID 32296183]; CD247 (BioGRID) [PMID 22242145]; CDCA4 (IntAct/BioGRID) [PMID 32296183]; CEACAM6 (IntAct/BioGRID) [PMID 32296183]; COPS6 (IntAct/BioGRID) [PMID 32296183]; CT55 (IntAct/BioGRID) [PMID 32296183]; DOK3 (IntAct/BioGRID) [PMID 32296183]; EGFR (IntAct/BioGRID/HPRD) [PMID 8610109, 8662772, 9507002, 9685397, 16273093, 22973453]; ERBB2 (IntAct/BioGRID) [PMID 16273093, 22973453]; ERBB3 (IntAct/BioGRID) [PMID 16273093, 22973453]; ERBB4 (BioGRID) [PMID 22973453]; FLT4 (HPRD) [PMID 9345034]; FTO (IntAct/BioGRID) [PMID 32296183]; GAB1 (IntAct/BioGRID) [PMID 24728074]; GOLGA2 (IntAct/BioGRID) [PMID 25416956]; GOLGA6L9 (IntAct/BioGRID) [PMID 32296183]; GRB2 (BIND/HPRD) [PMID 12242309, 15735675].
SHC3 interacts with HDLBP (BioGRID) [PMID 36244648]; HOXB3 (IntAct) [PMID 12074588]; KCNA3 (BioGRID) [PMID 19166614]; KIT (IntAct/BioGRID) [PMID 24728074]; KRT31 (IntAct/BioGRID) [PMID 25416956, 32296183]; KRT33B (IntAct/BioGRID) [PMID 32296183]; KRT34 (IntAct/BioGRID) [PMID 32296183]; KRT35 (IntAct/BioGRID) [PMID 32296183]; KRT39 (IntAct/BioGRID) [PMID 32296183]; KRT40 (IntAct/BioGRID) [PMID 25416956, 32296183]; KRT86 (IntAct/BioGRID) [PMID 32296183]; MET (IntAct/BioGRID) [PMID 24728074]; NTRK1 (BioGRID/HPRD) [PMID 9507002, 25921289]; NTRK2 (BioGRID/HPRD) [PMID 9507002, 12074588, 19166614]; PIK3R1 (BioGRID) [PMID 22242145]; PMF1 (IntAct/BioGRID) [PMID 32296183]; PNMA1 (IntAct/BioGRID) [PMID 32296183]; PPP1R16B (IntAct/BioGRID) [PMID 32296183]; PRKAR1B (IntAct/BioGRID) [PMID 32296183]; PSMD8 (IntAct/BioGRID) [PMID 32296183]; RAF1 (BioGRID) [PMID 36244648]; REL (IntAct/BioGRID) [PMID 32296183]; RET (BIND/HPRD) [PMID 12242309, 15870690]; SH3GL3 (IntAct/BioGRID) [PMID 21900206]; SHC4 (IntAct/BioGRID) [PMID 28514442, 33961781].
SHC3 interacts with SMYD3 (IntAct/BioGRID) [PMID 32296183]; STX11 (IntAct/BioGRID) [PMID 32296183]; TRAF1 (IntAct/BioGRID) [PMID 32296183]; TRAF2 (IntAct/BioGRID) [PMID 32296183]; TRIM35 (IntAct/BioGRID) [PMID 32296183]; TRIM54 (IntAct/BioGRID) [PMID 32296183]; TSC1 (IntAct/BioGRID) [PMID 32296183]; UBAP2 (IntAct/BioGRID) [PMID 32296183]; USHBP1 (IntAct/BioGRID) [PMID 32296183]; USP54 (IntAct/BioGRID) [PMID 32296183]; VPS28 (IntAct/BioGRID) [PMID 32296183]; WWOX (IntAct/BioGRID) [PMID 32296183]; YPEL3 (BioGRID) [PMID 32296183]; YPEL5 (IntAct/BioGRID) [PMID 32296183]; ZAP70 (BioGRID) [PMID 22242145]; ZMYND12 (IntAct/BioGRID) [PMID 32296183].
SHC3 is in a complex with GAB1 (CORUM) [PMID 15940252]; RET (CORUM) [PMID 15940252].